Organism: Rattus norvegicus
Source: Alliance of Genome Resources disease annotations
Evidence codes: IEA electronic annotation

Associated genes (1):
- Ttn (titin): implicated via orthology, IEA based on TTN (Hsa)

Disease: myofibrillar myopathy 9
A myofibrillar myopathy characterized by adult onset of slowly progressive muscle weakness involving the diaphragm and resulting in respiratory insufficiency that has material basis in heterozygous mutation in the TTN gene on chromosome 2q31.
Identifier: DOID:0111188
Synonyms: distal myopathy with early respiratory failure, autosomal dominant; Edstrom Myopathy; hereditary inclusion body myopathy with early respiratory failure; Hereditary Myopathy with Early Respiratory Failure; HIBM-ERF; HMERF
Parent terms: is a myofibrillar myopathy; is a respiratory failure; is a distal myopathy
